# PMC9574418-mmc2.xlsx-day 7 CASK KO DEGs-id CASK

Organism: Homo sapiens
Source: Enrichr library Rummagene kinases
Set type: gene sets mined from supplementary tables of open-access papers
Resource: https://rummagene.com/

Genes (783):
A4GALT, ABCB8, ABCF2, ABCF2-H2BK1, ABCG1, ABHD17C, ABHD6, ABLIM1, ABTB1, ACAD8, ACADS, ACRBP, ACTR1B, ACTR3B, ACTRT3, ADAM10, ADAMTS8, ADGRB1, ADGRF5, ADGRG1, ADH5, ADRA2A, AFG3L2, AGAP3, AGBL4,
AGGF1, AGO2, AIG1, AJAP1, AK5, AKR1B1, AKT2, ALDH4A1, ALG10, ALG10B, ALX1, AMBP, ANKFY1, ANO4, APBB3, APLP2, ARF3, ARHGAP28, ARHGAP32, ARHGAP44, ARHGEF12, ARHGEF28, ARL4D, ARMCX5, ARMH4,
AS3MT, ASF1A, ASGR1, ASIC1, ASIC3, ATG16L1, ATG9B, ATP2B2, ATP5MC2, ATP6AP1, ATRNL1, B3GALT4, B3GAT1, B3GAT2, B3GNT8, BAALC, BBS1, BBS7, BCAP29, BCAT2, BCL2L13, BDNF, BEST1, BIRC2, BMP5,
BMP6, BOP1, BPHL, BRI3BP, BROX, BSDC1, BZW2, CABLES1, CABYR, CACNA1A, CACNA1C, CALML4, CALN1, CALR, CAMKK1, CAPN15, CAPNS1, CASK, CAT, CBARP, CBX2, CBX7, CCDC15, CCDC191, CCNDBP1,
CCR10, CCT7, CD320, CD59, CDC123, CDC25A, CDH18, CDH22, CDK16, CDON, CEND1, CENPW, CEP170B, CERCAM, CERKL, CES3, CFAP68, CHEK1, CHRNB1, CHST10, CLEC11A, CLGN, CLMP, CLUH, CMPK1,
CMTR2, CNOT10, CNTN2, COG5, COL13A1, COMMD2, COPS7A, COPS7B, COPZ1, COQ10A, COX18, COX6B1, COX7A1, COXFA4L2, CPEB1, CPNE2, CRACR2A, CRAT, CRB1, CREBL2, CREBRF, CREG1, CRISPLD1, CSNK1E, CSNK2B,
CSTPP1, CTSB, CUL1, CUX2, CXCL12, CYB5D2, DALRD3, DAPK1, DAZAP1, DCAKD, DCPS, DCTN2, DDT, DDTL, DDX25, DGKZ, DHPS, DHX58, DMAC2, DNAJA2, DNAJB5, DNAJB6, DNAJC15, DNALI1, DNASE1L1,
DNMT3A, DOC2B, DOK4, DPF2, DPP7, DPY30, DRG2, DYNC2I1, DYNLT2B, ECE1, ECEL1, ECPAS, EI24, EIF2AK3, EIF4A2, ELAPOR2, ELK1, ELP5, EMD, EML3, ENDOD1, ENDOV, ENOX2, ENTREP3, EPAS1,
ERLEC1, ESYT2, ETFB, EXOC1, EXOC3L1, EZH2, FABP5, FABP5P3, FADS1, FAM110B, FAM167A, FAM221A, FAM3A, FAM50A, FARP1, FASTK, FBXW9, FCRLA, FDX1, FEN1, FEZ1, FGF18, FGFR1OP2, FKBP3, FLYWCH1,
FLYWCH2, FOXRED1, FPGT-TNNI3K, FUZ, FYRD1, G3BP1, G6PD, GABRA3, GALE, GALNT11, GALNT18, GALNT5, GANC, GARNL3, GATB, GDI1, GDNF, GFRA2, GGACT, GHDC, GHITM, GLB1L2, GLB1L3, GLG1, GLMN,
GLOD4, GLTPD2, GMPR2, GNAI1, GOLGA5, GPAT4, GPR108, GPR137C, GPR50, GPR62, GPR68, GPX7, GRAMD1B, GREM2, GRIK4, GRIN3A, GRPEL1, GSTM1, GSTM2, GSTM5, GSTT2, GSTT2B, GYPC, H1-0, H1-10,
HAP1, HASPIN, HAX1, HDAC6, HDHD2, HEATR6, HELZ2, HERC3, HERPUD2, HINT1, HIP1, HMGCL, HMGCLL1, HMGN5, HOMEZ, HPDL, HS1BP3, HS3ST4, HS6ST3, HSPA14, HSPA1A, HSPA1B, HSPA1L, HSPA8, HUNK,
HYLS1, ID1, IFT140, IFT27, IFT74, IGFBPL1, IGLON5, IGSF9B, IKBKG, IL10RA, ILK, INAVA, INO80E, INPP4B, INPP5F, INPP5J, INSIG1, INSYN2A, INTS7, INVS, IQCH, IRAK1, IRS2, ITGAE, ITM2A,
ITPR1, JAK1, JAM3, JHY, JUND, KBTBD3, KCNAB2, KCNH2, KCNJ9, KCNK3, KCNK5, KCTD12, KCTD17, KCTD20, KDELR1, KIAA0319, KIAA0319L, KIFBP, KIRREL3, KIZ, KLHDC8A, KLHL12, KLHL24, KLHL27, KLHL29,
KLHL4, KRABD3, KRABD5, KRCC1, KRTCAP2, LAGE3, LDAH, LGI4, LIPE, LMBR1, LMNB1, LPCAT1, LRP5, LRRC23, LRRC4B, LRRC55, LSG1, LSM3, LUZP2, LY6H, LYPD1, MAB21L2, MAGEL2, MANBAL, MAP1LC3A,
MAP3K1, MAP3K6, MAP7D2, MAPK11, MARCHF1, MARCHF8, MCHR1, MDGA2, MEPCE, MICAL3, MICOS10, MICOS10-NBL1, MID2, MIF4GD, MKKS, MKRN3, MMAB, MMADHC, MN1, MOCS1, MOSMO, MPP2, MRPL55, MRPL58, MRTO4,
MSANTD2, MSRB2, MST1, MST1L, MTIF2, MTIF3, MTMR12, MTSS2, MTX1, MVB12A, MXRA7, MYADM, MYADML2, MYD88, NAA60, NAPG, NAV2, NBL1, NCAPD3, NCAPG2, NCBP2, NCBP2L, NCBP3, NDRG4, NDST1,
NDUFA7, NDUFS4, NDUFS8, NECTIN1, NETO2, NFRKB, NIFK, NIT1, NKX1-2, NOL10, NOL11, NOM1, NOP56, NOP58, NOS3, NPRL2, NPTN, NR4A3, NRK, NSMCE1, NSMF, NT5C, NTM, NUB1, NUBPL,
NUDT12, NUDT9, OAF, OAT, OGFRL1, OLFM3, OLIG2, OPCML, OPTN, OR2L2, OR2L3, OR2L5, OR2L8, OXR1, PACSIN2, PAFAH2, PAIP2, PALM2AKAP2, PAN2, PAPSS1, PARD3, PARP3, PARP8, PAX3, PAXIP1,
PBLD, PCBD1, PCBP2, PCDHGA10, PCDHGA11, PCDHGB2, PCDHGB4, PCED1A, PDCD2, PDGFC, PDXDC1, PDXDC2P, PDZD11, PEBP1, PES1, PHF1, PIBF1, PIGF, PIGK, PIK3IP1, PIM2, PITHD1, PLA2G6, PLPP3, PLXNA3,
PLXNB2, PMFBP1, PMPCA, PNPLA3, POLR2F, POLR2L, POU6F2, PPCS, PPEF1, PPFIA1, PPP1R1A, PPP2R5B, PPP3CA, PRDM10, PRKAG2, PRKN, PRKRA, PRUNE1, PSMB1, PSMB5, PSMG1, PTEN, PTER, PTK2B, PTPRH,
PTPRN2, PTPRS, PTPRT, PUS3, PWP2, PXDN, PXMP2, R3HDM1, RABAC1, RAD23A, RASA1, RASGEF1B, RASSF4, RBM34, RCL1, RELT, RENBP, REPIN1, RHCE, RHD, RHEB, RNASEK, RNASEL, RND2, RNF152,
RNF181, RNF212, RNF215, RNF216, RNF32, RNH1, RPH3AL, RPUSD4, RRAGC, RRM2, RRP12, RRP1B, RSPO3, RTF1, RTL9, RUSF1, SC5D, SCARB2, SCN3B, SCOC, SDF2L1, SDHA, SDR39U1, SEC23A, SEC23B,
SECISBP2, SELENOK, SFXN1, SGCE, SGK1, SH2D3C, SHANK1, SHISA6, SHQ1, SIAE, SIGMAR1, SIKE1, SIRAL1, SIRT1, SIRT3, SLBP, SLC10A3, SLC16A10, SLC17A5, SLC24A5, SLC26A11, SLC30A10, SLC45A4, SLC48A1, SLC4A2,
SLC67A1, SLC6A15, SLC9A9, SLCO3A1, SLFN5, SMARCA2, SMARCAL1, SND1, SNRPD3, SNUPN, SNX19, SNX24, SORCS3, SOX6, SPA17, SPACA9, SRC, SRPRA, SSTR2, ST18, ST3GAL4, STARD7, STAT4, STRIP2, STT3A,
STX5, STX6, SUMO1, SURF1, SYCP2L, SYNM, SYT16, SYT3, SYT9, TAB1, TACC1, TAF7, TAP2, TATDN3, TBC1D30, TBC1D8, TBCEL, TBX19, TCTN2, TECTA, TEX10, TEX2, TEX26, TFAP2C, THEM6,
THNSL2, THY1, THYN1, TIMM23, TIMM23B, TIPRL, TIRAP, TLCD5, TMEM121, TMEM129, TMEM143, TMEM167A, TMEM176B, TMEM179, TMEM183A, TMEM183BP, TMEM218, TMEM255A, TMEM71, TMEM79, TMSB15A, TMSB4X, TMTC2, TMUB1, TNFAIP1,
TNFSF9, TNIK, TNNI3K, TOE1, TOR1B, TP53RK, TPBGL, TPRN, TPTEP2-CSNK1E, TRAPPC1, TRARG1, TREX1, TRIAP1, TRIM27, TRIM54, TRIM66, TRIM67, TRIM71, TRIM9, TRMT10A, TRMT1L, TRMT61A, TRMT9B, TRPT1, TSPAN11,
TSPAN31, TSPYL1, TSPYL6, TTC12, TTC39A, TTC4, TUBB4A, TUSC3, TYW2, UBAC1, UBASH3B, UBE2G1, UBE2T, UBE3C, UBL4A, UCHL3, UCN2, UGGT1, UMPS, UNC45A, UROD, USP37, UTP4, VAMP7, VANGL1,
VANGL2, VASH1, VCP, VPS25, VPS26B, VPS37A, VWA5A, WASHC3, WDR13, WDR3, WDR46, WDR5, WHRN, WNT5A, XCL1, XCL2, XKR8, ZBTB21, ZBTB44, ZER1, ZFP2, ZFP42, ZMYND19, ZNF107, ZNF202,
ZNF208, ZNF212, ZNF266, ZNF282, ZNF322, ZNF398, ZNF445, ZNF454, ZNF471, ZNF486, ZNF488, ZNF506, ZNF551, ZNF557, ZNF558, ZNF561, ZNF562, ZNF597, ZNF667, ZNF679, ZNF722, ZNF729, ZNF735, ZNF746, ZNF775,
ZNF777, ZNF786, ZNF879, ZNF880, ZNF91, ZNF99, ZSCAN18, ZZEF1

Study: PMC9574418
